Organism: Bos taurus
Source: Gene Ontology annotations
Aspect: molecular function
Evidence codes: IDA direct assay; IEA electronic annotation; ISS sequence or structural similarity

Genes annotated directly (3):
- ATP11A (ATPase phospholipid transporting 11A): enables, IEA
- ATP8A1 (ATPase phospholipid transporting 8A1): enables, IEA; ISS
- ATP8A2 (ATPase, aminophospholipid transporter, class I, type 8A, member 2): enables, IDA PMID:24706822; IDA PMID:26592152; IDA PMID:31371510

GO term: phosphatidylserine flippase activity
Catalysis of the movement of phosphatidylserine from the exoplasmic to the cytosolic leaflet of a membrane, using energy from the hydrolysis of ATP.
Identifier: GO:0140346
Synonyms: phosphatidylserine flippase activity (exoplasmic to cytosolic leaflet)
Parent terms: is a aminophospholipid flippase activity; is a glycerophospholipid flippase activity
